GO term: ABC-type putrescine transporter activity
Species: Gallus gallus
Database: Gene Ontology annotations
Description: Catalysis of the reaction: putrescine(out) + ATP + H2O = putrescine(in) + ADP + phosphate + H+.
Identifier: GO:0015594
Parent terms: is a ABC-type polyamine transporter activity; is a putrescine transmembrane transporter activity
Aspect: molecular function
Evidence codes: IEA electronic annotation

Genes annotated directly (2):
- ATP13A3 (ATPase 13A3): enables, IEA
- ATP13A4 (ATPase 13A4): enables, IEA
